# Gm5148

Organism: Mus musculus
Source: miEAA, miRTarBase mature

microRNAs (15):
mmu-miR-292a-5p, mmu-miR-367-3p, mmu-miR-466i-3p, mmu-miR-329-3p, mmu-miR-92b-3p, mmu-miR-290a-5p, mmu-miR-466q, mmu-miR-92a-3p, mmu-miR-363-3p, mmu-miR-32-5p, mmu-miR-495-3p, mmu-miR-1192, mmu-miR-25-3p, mmu-miR-362-3p, mmu-miR-5119
